Organism: Caenorhabditis elegans
Source: Alliance of Genome Resources curated wild-type expression

Genes expressed here (40):
- glr-5 (GLutamate Receptor family (AMPA)): (Nematoda Life Stage, in situ reporter) PMID:11222641
- ceh-41 (Homeobox domain-containing protein): (L4 larva Ce, in situ reporter) PMID:32814896
- ceh-82 (Homeobox domain-containing protein): (L4 larva Ce, in situ reporter) PMID:32814896
- inx-11 (Innexin;Innexin-11): (Nematoda Life Stage, in situ reporter) PMID:19621339
- nlp-13 (Neuropeptide-Like Protein): (Nematoda Life Stage, in situ reporter) PMID:11717458
- gpa-10 (Guanine nucleotide-binding protein alpha-10 subunit): (Nematoda Life Stage, in situ reporter) PMID:10192394
- inx-7 (Innexin;Innexin-7): (Nematoda Life Stage, in situ reporter) PMID:19621339
- flp-26 (GGAGEPLAFSPDMLSLRF-amide): (Nematoda Life Stage, in situ reporter) PMID:33378642
- ocr-2 (Ion transport domain-containing protein): (Nematoda Life Stage, in situ reporter) PMID:33378642
- ser-2 (G-protein coupled receptors family 1 profile domain-containing protein;Tyramine receptor Ser-2): (Nematoda Life Stage, in situ reporter) PMID:14568548
- srab-12 (Serpentine Receptor, class AB (class A-like)): (Nematoda Life Stage, in situ reporter) PMID:15618405
- itr-1 (Inositol 1,4,5-trisphosphate receptor itr-1): (Nematoda Life Stage, in situ reporter) PMID:10499793
- ceh-39 (Homeobox protein ceh-39): (L4 larva Ce, in situ reporter) PMID:32814896
- egl-43 (Zinc finger protein egl-43): (Nematoda Life Stage, immunohistochemistry) PMID:10049362
- ceh-44 (Homeobox protein cut-like ceh-44): (L4 larva Ce, expression assay) PMID:32814896
- zag-1 (Zinc finger E-box-binding homeobox protein zag-1): (Nematoda Life Stage, in situ reporter) PMID:30291162; (L4 larva Ce, in situ reporter) PMID:32814896
- ceh-38 (Homeobox protein ceh-38;One cut domain family member): (L4 larva Ce, in situ reporter) PMID:32814896
- ceh-58 (Homeobox domain-containing protein): (L4 larva Ce, expression assay) PMID:32814896
- seb-3 (G_PROTEIN_RECEP_F2_4 domain-containing protein): (Nematoda Life Stage, in situ reporter) PMID:27321013
- egl-5 (Homeobox protein egl-5): (Nematoda Life Stage, in situ reporter) PMID:35226663; (L4 larva Ce, in situ reporter) PMID:32814896
- lin-41 (Protein lin-41): (Nematoda Life Stage, expression assay) PMID:35622497
- ceh-100 (Homeobox domain-containing protein): (L4 larva Ce, expression assay) PMID:32814896
- daf-5 (Ski protein homolog): (Nematoda Life Stage, in situ reporter) PMID:14992718
- flp-11 (SPLDEEDFAPESPLQ-amide): (Nematoda Life Stage, in situ reporter) PMID:15236235
- nsy-7 (Transcription factor nsy-7): (L4 larva Ce, in situ reporter) PMID:32814896
- ceh-89 (Homeodomain-only protein): (L4 larva Ce, expression assay) PMID:32814896
- ceh-48 (One cut domain family member): (L4 larva Ce, in situ reporter) PMID:32814896
- pdf-1 (Pigment dispersing factor homolog pdf-1): (Nematoda Life Stage, in situ reporter) PMID:23143519; (Nematoda Life Stage, in situ reporter) PMID:33378642
- ceh-30 (Homeobox protein ceh-30): (L4 larva Ce, in situ reporter) PMID:32814896
- inx-13 (Innexin): (Nematoda Life Stage, in situ reporter) PMID:19621339
- ceh-88 (Homeobox domain-containing protein): (L4 larva Ce, in situ reporter) PMID:32814896
- flp-20 (FMRF-Like Peptide): (Nematoda Life Stage, in situ reporter) PMID:30146306; (Nematoda Life Stage, in situ reporter) PMID:15236235; 1 more
- cfi-1 (AT-rich interactive domain-containing protein cfi-1): (Nematoda Life Stage, immunohistochemistry) PMID:11959845
- zfh-2 (Zinc Finger and Homeobox;Zinc finger homeobox protein 4;Zinc finger protein): (L4 larva Ce, expression assay) PMID:32814896
- gpla-1 (Bursicon): (Nematoda Life Stage, immunohistochemistry) PMID:19735483
- unc-9 (Innexin;Innexin unc-9): (Nematoda Life Stage, in situ reporter) PMID:19621339
- ceh-74 (Homeobox domain-containing protein): (L4 larva Ce, in situ reporter) PMID:32814896
- eat-4 (Major facilitator superfamily (MFS) profile domain-containing protein;putative vesicular glutamate transporter eat-4): (Nematoda Life Stage, in situ reporter) PMID:9870947; (Nematoda Life Stage, in situ reporter) PMID:24243022; 1 more
- ceh-21 (Homeobox protein ceh-21): (L4 larva Ce, in situ reporter) PMID:32814896
- sgk-1 (Serine/threonine-protein kinase sgk-1): (Nematoda Life Stage, in situ reporter) PMID:15068796

Structure: LUAR
Interneuron, short process in posterior ventral cord
Identifier: WBbt:0004491
Parent terms: is a lumbar right ganglion neuron; is a LUA
